CENP-A containing chromatin assembly
Arabidopsis thaliana, Gene Ontology annotations

The formation of chromatin containing the histone H3 variant CENP-A to form centromeric chromatin. This specialised chromatin occurs at centromeric region in point centromeres, and the central core in modular centromeres.

Identifier: GO:0034080
Synonyms: CENP-A containing nucleosome assembly at centromere; centromere-specific histone exchange; centromeric DNA replication-independent nucleosome assembly; DNA replication-independent nucleosome assembly at centromere
Parent terms: is a chromatin organization; part of kinetochore assembly
Aspect: biological process
Evidence codes: IBA biological aspect of ancestor; IGI genetic interaction; IMP mutant phenotype; IPI physical interaction

Genes annotated directly (6):
- HTR12 (Histone superfamily protein): acts upstream of or within, IMP PMID:26294252
- GIP1: acts upstream of or within, IGI with GIP2 PMID:26124146
- GIP2 (mitotic-spindle organizing 1B-like protein (DUF3743)): acts upstream of or within, IGI with GIP1 PMID:26124146
- EMB1674 (EMBRYO DEFECTIVE protein): involved in, IMP PMID:35671323; IBA
- AT4G37210 (Tetratricopeptide repeat (TPR)-like superfamily protein): involved in, IPI with HTR12 PMID:38597891
- AT5G02520 (dentin sialophosphoprotein-like protein): involved in, IMP PMID:24014547; IBA
